Relations of Homo sapiens TTLL3 in curated interaction databases, through Pathway Commons

TTLL3 interacts with ARPC4 (BioGRID) [PMID 33961781]; CCT2 (IntAct/BioGRID) [PMID 26186194, 28514442, 33961781]; CCT3 (IntAct/BioGRID) [PMID 26186194, 28514442, 33961781]; CCT4 (IntAct/BioGRID) [PMID 26186194, 28514442, 33961781]; CCT6A (IntAct/BioGRID) [PMID 26186194, 28514442, 33961781]; CCT6B (BioGRID) [PMID 26186194]; CCT7 (IntAct/BioGRID) [PMID 26186194, 28514442, 33961781]; CDCA5 (IntAct/BioGRID) [PMID 21988832]; DAPK1 (BioGRID) [PMID 25852190]; HNRNPL (BioGRID) [PMID 28611215]; HSPA1L (BioGRID) [PMID 26186194]; PDCL (BioGRID) [PMID 26186194]; SUFU (IntAct/BioGRID) [PMID 26186194, 28514442, 33961781]; TCP1 (IntAct/BioGRID) [PMID 26186194, 28514442, 33961781]; ZNHIT2 (BioGRID) [PMID 26186194].